# reproductive system morphology variant

Organism: Caenorhabditis elegans
Source: WormEnrichr library Phenotype AutoRIF
Set type: genes linked to the term through PubMed papers that mention both

Genes (14):
ceh-22, cpar-1, epi-1, hcp-3, hpl-1, hpl-2, htas-1, htz-1, lin-13, mys-1, mys-2, sep-1, unc-52, utx-1
